Organism: Homo sapiens
Source: singleCellBase
Tissue: Kidney

Markers, PMID 32107344 (1):
- S100A8 (S100 calcium binding protein A8)

Cell type: Myl1, Kidney
Papers: Single cell transcriptomics identifies focal segmental glomerulosclerosis remission endothelial biomarker
